Organism: Homo sapiens
Source: DisGeNET, all sources
Class: Disease or Syndrome

Score 0.3 or more (22):
- HGF (hepatocyte growth factor)
- IFNA2 (interferon alpha 2)
- TGFB1 (transforming growth factor beta 1)
- COMMD1 (copper metabolism domain containing 1)
- CASP3 (caspase 3)
- CP (ceruloplasmin)
- KRT19 (keratin 19)
- STAT3 (signal transducer and activator of transcription 3)
- ACTA2 (actin alpha 2, smooth muscle)
- ATOX1 (antioxidant 1 copper chaperone)
- ATP7A (ATPase copper transporting alpha)
- CAT (catalase)
- GPX1 (glutathione peroxidase 1)
- KRT7 (keratin 7)
- SMAD2 (SMAD family member 2)
- MET (MET proto-oncogene, receptor tyrosine kinase)
- MKI67 (marker of proliferation Ki-67)
- MT1A (metallothionein 1A)
- SOD1 (superoxide dismutase 1)
- CCS (copper chaperone for superoxide dismutase)
- COX17 (cytochrome c oxidase copper chaperone COX17)
- GNMT (glycine N-methyltransferase)

Score 0.1 to 0.3 (9):
IFNG, F5, LIPC, NOS2, OGG1, SHC1, TF, CD40LG, GPT

Score below 0.1, mostly text-mined (193):
AFP IL10 IL6 TP53 VIPR1 IFNA1 IFNA13 IL17A FAS BCL2 CDKN2A DNMT3B HFE HLA-DQA1 SPINK1 SPINT1 ST14 TNF IFNL3 ALB APOA1 APRT ABCC6 AREG ATP7B
B2M BCR CALCA CALR CCNE1 MS4A1 CD68 CD81 CD151 CDH1 CDKN2B CKS1B CKS2 CCR5 CCR6 ACKR2 COL1A2 CPE CR1 CSTB CTAG1B CTNNB1 CYP2C19 CYP2D6 CYP3A4
DNMT1 DNMT3A EPHX1 EPO FCGR3A FCGR3B FGF1 FOXC1 FN1 GH1 GPC3 PDIA3 GUSB HGFAC HP HSPA1B HSPA1L HSPA4 HSPA5 HTR7 IFNAR1 IFNB1 IGF1 IGF2 IL1B
IL2 IL4 IL5 IL15 TNFRSF9 CXCL10 ITGA5 ITGAV JUN KRT18 LAG3 LGALS1 LGALS3BP MARCKS MDM2 MFAP1 MFGE8 MMP3 MPO MVK MYC NCAM1 NFKB1 NGF PAEP
PAK3 PECAM1 ABCB4 PLK1 PMM1 PON1 PSMD10 PTGS2 RPS27 S100A9 SATB1 SERPINB3 CCL2 CCL5 SFRP1 SFRP2 SFRP5 SOAT1 SPP1 STAT1 TAP2 TAT TMBIM6 TERF1 TERT
TGFA THPO TIMP1 TIMP2 TIMP3 TLR2 VCAM1 VDR VEGFA TRPV1 VWF IKBKG BECN1 TNFSF10 SOCS3 RGN CCNE2 CD163 CLOCK EIF1 MRPL28 KHDRBS1 LYVE1 SUB1 RASSF1
MMRN1 SULF1 POT1 PRPF31 SLC17A5 ANGPTL3 NXT1 CD274 IL22 ANGPTL4 TRPV2 SIRT6 TLR9 KRT20 PINX1 APOM PDSS2 AICDA IL21 APOBEC3G PNPLA3 KRT88P TSLP CYTOR NLRP3
EMB CKS1BP7 CTAG1A REXO1L1P MIRLET7C MIR125A MIR143 MIR21 MIR215 MIR221 MIR223 MIR423 MIR1247 MIR1304 MIR3648-1 MIR4717 H3P9 H3P10

Disease: Hepatitis, Chronic
UMLS: C0019189
